# aggrephagy

Organism: Xenopus tropicalis
Source: Gene Ontology annotations
Aspect: biological process
Evidence codes: IBA biological aspect of ancestor

The selective degradation of protein aggregates by macroautophagy.

Genes annotated directly: involved in, IBA (7):
atg5, atg4b, atg4a, sqstm1, wdfy3, atg4d, atg4c

Identifier: GO:0035973
Parent terms: is a macroautophagy
